mitral valve development
Bos taurus, Gene Ontology annotations

The progression of the mitral valve over time, from its formation to the mature structure.

Identifier: GO:0003174
Parent terms: is a atrioventricular valve development
Child terms with annotated genes: mitral valve morphogenesis (6)
Aspect: biological process
Evidence codes: IEA electronic annotation

Genes annotated directly (1):
- GJA5 (gap junction protein alpha 5): involved in, IEA

Further genes annotated to more specific terms (6):
ADAMTS19 BMPR2 DCHS1 EFNA1 NOTCH1 TWIST1
